Prostate_Sigala08_76genes
Homo sapiens, GeneSigDB

Table 2 Genes modified by NGF treatment (50 ng/ml  8 days) in DU145 cells C  untreated (control) cells; T  NGF-treated cells.

Tissue: Prostate
Study organism: Human
Platform: affy_U133Plus2
Source paper: PMID 18280641, table21

Genes (73):
- NPNT (nephronectin)
- AGAP3 (ArfGAP with GTPase domain, ankyrin repeat and PH domain 3)
- KCNT2 (potassium sodium-activated channel subfamily T member 2)
- EPN2 (epsin 2)
- RRAD (RRAD, Ras related glycolysis inhibitor and calcium channel regulator)
- LOXL2 (lysyl oxidase like 2)
- PDK4 (pyruvate dehydrogenase kinase 4)
- HHEX (hematopoietically expressed homeobox)
- FBXO32 (F-box protein 32)
- GAS2L3 (growth arrest specific 2 like 3)
- CPAMD8 (C3 and PZP like alpha-2-macroglobulin domain containing 8)
- HSPA12B (heat shock protein family A (Hsp70) member 12B)
- ZNF488 (zinc finger protein 488)
- TP53INP1 (tumor protein p53 inducible nuclear protein 1)
- TCF3 (transcription factor 3)
- CDKN1C (cyclin dependent kinase inhibitor 1C)
- KLHDC1 (kelch domain containing 1)
- CFAP70 (cilia and flagella associated protein 70)
- LY9 (lymphocyte antigen 9)
- AGPAT4 (1-acylglycerol-3-phosphate O-acyltransferase 4)
- ALMS1 (ALMS1 centrosome and basal body associated protein)
- RAPGEF6 (Rap guanine nucleotide exchange factor 6)
- TRIO (trio Rho guanine nucleotide exchange factor)
- HES1 (hes family bHLH transcription factor 1)
- FNBP1 (formin binding protein 1)
- NUPR1 (nuclear protein 1, transcriptional regulator)
- SLC44A1 (solute carrier family 44 member 1)
- SLC37A1 (solute carrier family 37 member 1)
- SERPINB7 (serpin family B member 7)
- TYRO3 (TYRO3 protein tyrosine kinase)
- DISC1 (DISC1 scaffold protein)
- KLRC2 (killer cell lectin like receptor C2)
- FKBP5 (FKBP prolyl isomerase 5)
- PAPLN (papilin, proteoglycan like sulfated glycoprotein)
- ABCG1 (ATP binding cassette subfamily G member 1)
- SELENOP (selenoprotein P)
- NAB2 (NGFI-A binding protein 2)
- CLOCK (clock circadian regulator)
- IGFBP3 (insulin like growth factor binding protein 3)
- SRRT (serrate, RNA effector molecule)
- TFE3 (transcription factor binding to IGHM enhancer 3)
- OVGP1 (oviductal glycoprotein 1)
- ELF3 (E74 like ETS transcription factor 3)
- MAP2K7 (mitogen-activated protein kinase kinase 7)
- PGPEP1 (pyroglutamyl-peptidase I)
- CRYGS (crystallin gamma S)
- PPARA (peroxisome proliferator activated receptor alpha)
- SPATA17 (spermatogenesis associated 17)
- FOSB (FosB proto-oncogene, AP-1 transcription factor subunit)
- ZDHHC1 (zDHHC palmitoyltransferase 1)
- PXN (paxillin)
- MAZ (MYC associated zinc finger protein)
- LCN2 (lipocalin 2)
- TMPO (thymopoietin)
- NR4A2 (nuclear receptor subfamily 4 group A member 2)
- VARS1 (valyl-tRNA synthetase 1)
- MBD5 (methyl-CpG binding domain protein 5)
- GALNT2 (polypeptide N-acetylgalactosaminyltransferase 2)
- CTSD (cathepsin D)
- TNPO2 (transportin 2)
- ARG2 (arginase 2)
- ABAT (4-aminobutyrate aminotransferase)
- RPL37 (ribosomal protein L37)
- PLK4 (polo like kinase 4)
- PTGES (prostaglandin E synthase)
- LMO2 (LIM domain only 2)
- KLHL24 (kelch like family member 24)
- CASP2 (caspase 2)
- LAMP3 (lysosome associated membrane protein 3)
- DCAF8 (DDB1 and CUL4 associated factor 8)
- NDFIP2 (Nedd4 family interacting protein 2)
- PLEC (plectin)
- BFSP1 (beaded filament structural protein 1)
